CHOLANGIOCARCINOMA IN PRIMARY SCLEROSING CHOLANGITIS (TIME TO EVENT)
Homo sapiens, Enrichr library GWAS Catalog 2025

Set type: genes mapped to variants associated with a trait
Resource: https://www.ebi.ac.uk/gwas

Genes (13):
SLC16A14, DOCK3, SP110, SP140, SP100, FBXO36, ARID5B, CABCOCO1, SP140L, HEMK1, CACNA2D2, CISH, MAPKAPK3
